Organism: Homo sapiens
Source: DIANA-TarBase v9

Targets supported by HITS-CLIP (204):
SMG7, UPF2, PLK2, DDAH1, CBX5, VAPB, PLS3, ACTN1, FAM220A, NOP56, PCDHGC3, FBXL5, RALGAPA1, ENSG00000258653, HNRNPK, RASA1, SMCHD1, UNC5D, SIN3B, TSHZ1, EI24, PSMC5, RBM25, LIX1L, MET,
PAFAH1B1, CTNNB1, CADM2, RHOBTB1, DHX57, DDX3X, TBCEL, PTGES3, ASB8, RAPGEF4, SH3PXD2A, FN1, MATN3, UBE3A, SMAD4, RABGAP1L, GRIA2, TCF12, PPFIA1, FZD3, DCAF5, MAP1S, CUL4B, ARL6, CRISPLD2,
CSNK1G3, PLXNA4, ANP32B, MED23, ANXA11, HTR1A, STAG1, QTRT1, ZNF644, CKAP5, NSF, SMIM10L3, ZFC3H1, RTCB, SPAG9, MAGED1, XPO7, ZIC4, FERMT2, TMEM219, LANCL3, ZMYM5, BCAP31, ENSG00000267699, BLMH,
MDN1, MAN2A2, SMAD3, KHDRBS3, RNF113A, NHLRC2, RNF144A, ETV6, SCN2A, LMO4, TMEM178A, SESN3, CNOT6L, SPECC1L, ENSG00000251537, SLC44A1, SCAMP1, LRP1, ACTR3, TANC2, RTN3, FAM162B, STK16, CNST, DOP1A,
RALBP1, LRRN1, GABRB1, KLF7, NR4A3, ZNF280D, NCKAP1, PIGZ, SLC25A36, AMER2, FMR1, GPBP1L1, ZNF410, EIF3A, N4BP2L1, LMTK2, BCL7A, MED6, SYT16, GRIA4, PCM1, ENOX1, DIP2B, OXCT1, PTPRZ1,
RAB8B, NIPBL, RNF4, NTN4, MED13, ZSWIM6, ENOPH1, RGS7BP, ENSG00000286001, MCOLN1, CERT1, SPECC1L-ADORA2A, ACTR2, ENO1, BICRAL, POLR2B, ATXN2, SEC24B, SMARCA5, CPNE5, UBR5, EIF2B1, PKIA, SDHA, GLUD1,
NUP155, STRN, HIPK1, RXRB, TOX2, ZNF462, RBFA, MINDY2, MBOAT1, UNC13A, SGIP1, DAAM2, NLGN3, RFX3, CEP15, MGLL, DNAJA3, BTAF1, COPS2, RINT1, EIF3L, TAOK1, ELAVL3, PROSER1, TAGLN3,
TNPO2, CEPT1, EPHA5, R3HDM1, MSL2, MCM3, PAPOLA, ZDHHC5, PPIL4, EXT1, RAP1GDS1, CAMK2B, ELF1, RNF146, DPP8, MMS19, TRIM16, EML6, TBCK, SLC15A4, PPWD1, ARFGEF1, PAIP2, CCNT2, MORN1,
FSTL5, ASAP2, LRBA, GALNT9

microRNA: hsa-miR-3117-5p
